RNF2 (Homo sapiens): relations recorded in curated interaction databases (part 1 of 2)

RNF2 interacts with AARS2 (BioGRID) [PMID 24457600]; ABCB1 (IntAct/HPRD) [PMID 17088979]; ABCB6 (BioGRID) [PMID 24457600]; ABCD3 (BioGRID) [PMID 24457600]; ABCE1 (BioGRID) [PMID 24457600]; ABCF1 (BioGRID) [PMID 24457600]; ABCF3 (BioGRID) [PMID 24457600]; ACACA (BioGRID) [PMID 24457600]; ACE2 (BioGRID) [PMID 36057605]; ACIN1 (BioGRID) [PMID 24457600]; ACOT8 (BioGRID) [PMID 24457600]; ACTG1 (BioGRID) [PMID 24457600]; ACTL8 (IntAct/BioGRID) [PMID 26496610]; ADAM9 (BioGRID) [PMID 24457600]; ADAMTS6 (BioGRID) [PMID 24457600]; ADAR (BioGRID) [PMID 24457600]; ADD3 (BioGRID) [PMID 24457600]; ADGRG2 (HPRD) [PMID 12167701]; ADNP (BioGRID) [PMID 24457600]; AFG3L2 (BioGRID) [PMID 24457600]; AGK (BioGRID) [PMID 24457600]; AIFM1 (BioGRID) [PMID 24457600]; AKAP8 (BioGRID) [PMID 24457600]; AKAP8L (BioGRID) [PMID 24457600]; AKAP9 (BioGRID) [PMID 24457600].
RNF2 interacts with AKIP1 (IntAct/BioGRID) [PMID 26496610]; ALYREF (BioGRID) [PMID 24457600]; AMBRA1 (BioGRID) [PMID 24980959]; ANK3 (BioGRID) [PMID 24457600]; ANKFY1 (DIP) [PMID 27281218]; APOOL (BioGRID) [PMID 24457600]; APP (BioGRID) [PMID 24457600]; AQR (BioGRID) [PMID 24457600]; AR (BioGRID) [PMID 24457600, 33640491]; ARAF (BioGRID) [PMID 24457600]; ARCN1 (BioGRID) [PMID 24457600]; ARFGEF3 (BioGRID) [PMID 24457600]; ARL1 (BioGRID) [PMID 24457600]; ARPC4 (BioGRID) [PMID 24457600]; ASH2L (IntAct) [PMID 15960975]; ASXL1 (BioGRID) [PMID 29967380]; ATAD3A (BioGRID) [PMID 24457600]; ATG14 (BioGRID) [PMID 24980959]; ATL3 (BioGRID) [PMID 24457600]; ATN1 (DIP) [PMID 25519132]; ATP2A2 (BioGRID) [PMID 24457600]; ATP2B1 (BioGRID) [PMID 24457600]; ATP2C1 (BioGRID) [PMID 24457600]; ATP5F1B (BioGRID) [PMID 24457600]; ATP5F1C (BioGRID) [PMID 24457600].
RNF2 interacts with ATP5ME (BioGRID) [PMID 24457600]; ATP5MF-PTCD1 (BioGRID) [PMID 24457600]; ATP5MK (BioGRID) [PMID 24457600]; ATP5PB (BioGRID) [PMID 24457600]; ATP5PO (BioGRID) [PMID 24457600]; ATXN1 (IntAct) [PMID 32814053]; AUTS2 (IntAct/DIP/BioGRID) [PMID 22325352, 25519132, 27705803, 34637754]; BAALC (BioGRID) [PMID 26050649]; BAZ1B (BioGRID) [PMID 24457600]; BCAS2 (BioGRID) [PMID 24457600]; BCLAF1 (BioGRID) [PMID 24457600]; BCOR (IntAct/BioGRID) [PMID 16943429, 22325352, 24457600, 24981860, 26496610, 26687479 and 3 more]; BCORL1 (IntAct/BioGRID) [PMID 22325352, 24457600, 24981860, 27705803]; BECN1 (BioGRID) [PMID 24980959]; BIRC3 (BioGRID) [PMID 30948266]; BMI1 (BIND/IntAct/DIP/BioGRID/HPRD) [PMID 12167701, 12183370, 12589020, 15563468, 16359901, 16710298 and 29 more]; BMS1 (BioGRID) [PMID 24457600]; BOP1 (BioGRID) [PMID 24457600]; BRD4 (BioGRID) [PMID 30554943, 32416067]; BRI3BP (BioGRID) [PMID 24457600]; BYSL (BioGRID) [PMID 24457600]; C1QBP (BioGRID) [PMID 24457600]; C7orf50 (BioGRID) [PMID 24457600]; CALCOCO2 (BioGRID) [PMID 24457600]; CALM1 (BioGRID) [PMID 24457600].
RNF2 interacts with CALM2 (BioGRID) [PMID 24457600]; CALM3 (BioGRID) [PMID 24457600]; CALR (BioGRID) [PMID 24457600]; CANX (BioGRID) [PMID 24457600]; CAPRIN1 (BioGRID) [PMID 24457600]; CASP3 (BioGRID) [PMID 17379327]; CASP9 (BioGRID) [PMID 17379327]; CBFA2T2 (IntAct/DIP) [PMID 27281218]; CBFA2T3 (DIP) [PMID 27281218]; CBLL1 (BioGRID) [PMID 24457600]; CBX1 (IntAct/BioGRID) [PMID 24457600, 27705803]; CBX2 (IntAct/DIP/BioGRID) [PMID 18927235, 21282530, 22325352, 24457600, 24981860, 26496610 and 3 more]; CBX3 (IntAct/DIP/BioGRID) [PMID 17468742, 22325352, 24457600, 24981860, 27705803, 33961781]; CBX4 (BIND/IntAct/DIP/BioGRID/HPRD) [PMID 12167701, 15563468, 16169070, 18927235, 21282530, 22325352 and 3 more]; CBX6 (IntAct/DIP/BioGRID) [PMID 18927235, 21282530, 22325352, 24457600, 24981860, 27705803 and 1 more]; CBX7 (IntAct/DIP/BioGRID) [PMID 18927235, 19636380, 19791798, 20543829, 20696397, 21282530 and 7 more]; CBX8 (IntAct/DIP/BioGRID) [PMID 17332741, 18927235, 19636380, 20543829, 21282530, 22325352 and 4 more]; CCAR2 (DIP) [PMID 27281218]; CCDC88A (DIP) [PMID 27281218]; CCDC9B (BioGRID) [PMID 24457600]; CCND1 (BioGRID) [PMID 21654808]; CCT3 (BioGRID) [PMID 24457600]; CCT5 (BioGRID) [PMID 24457600]; CDC5L (BioGRID) [PMID 20467437]; CDCA5 (BioGRID) [PMID 31010829].
RNF2 interacts with CDH1 (BioGRID) [PMID 24457600]; CDK1 (BioGRID) [PMID 24457600, 36736316]; CDK11A (BioGRID) [PMID 36736316]; CDK11B (BioGRID) [PMID 36736316]; CDK13 (BioGRID) [PMID 24457600]; CDKN2A (BioGRID) [PMID 22910419]; CEBPZ (BioGRID) [PMID 24457600]; CENPA (BioGRID) [PMID 15009096]; CENPB (BioGRID) [PMID 24457600]; CFTR (IntAct) [PMID 36012204]; CHCHD3 (BioGRID) [PMID 24457600]; CHD3 (BioGRID) [PMID 24457600]; CHD4 (BioGRID) [PMID 24457600]; CHMP4C (BioGRID) [PMID 31586073]; CHTOP (BioGRID) [PMID 24457600]; CIC (BioGRID) [PMID 29844126]; CIP2A (BioGRID) [PMID 25833693]; CIRBP (BioGRID) [PMID 24457600]; CISD1 (BioGRID) [PMID 24457600]; CLINT1 (BioGRID) [PMID 24457600]; CLN6 (BioGRID) [PMID 24457600]; CLPX (BioGRID) [PMID 24457600]; CLTCL1 (BioGRID) [PMID 24457600]; CNBP (BioGRID) [PMID 24457600]; COLGALT1 (BioGRID) [PMID 24457600].
RNF2 interacts with COMT (BioGRID) [PMID 24457600]; COPA (BioGRID) [PMID 24457600]; COPB1 (BioGRID) [PMID 24457600]; COPB2 (BioGRID) [PMID 24457600]; COPG1 (BioGRID) [PMID 24457600]; CPT1A (BioGRID) [PMID 24457600]; CRNKL1 (BioGRID) [PMID 24457600]; CSE1L (BioGRID) [PMID 24457600]; CSNK2A1 (IntAct/DIP/BioGRID) [PMID 20543829, 21282530, 22325352, 24457600, 25519132, 27705803 and 4 more]; CSNK2A2 (IntAct/DIP/BioGRID) [PMID 22325352, 23455922, 25519132, 26186194, 27705803, 28514442 and 4 more]; CSNK2A3 (BioGRID) [PMID 36736316]; CSNK2B (IntAct/DIP/BioGRID) [PMID 20543829, 21282530, 22325352, 24457600, 25519132, 27705803 and 2 more]; CSRP1 (BioGRID) [PMID 24457600]; CSRP2 (BioGRID) [PMID 24457600]; CTBP1 (IntAct) [PMID 31041561]; CTPS2 (BioGRID) [PMID 24457600]; CUL5 (BioGRID) [PMID 24457600]; CXXC1 (IntAct/BioGRID) [PMID 24457600, 26496610]; DAZAP1 (BioGRID) [PMID 24457600]; DCAF7 (IntAct/DIP/BioGRID) [PMID 20543829, 24457600, 25519132, 27705803, 33961781]; DDB2 (BioGRID) [PMID 28416769]; DDRGK1 (BioGRID) [PMID 32807901]; DDX18 (BioGRID) [PMID 24457600]; DDX24 (BioGRID) [PMID 24457600]; DDX27 (BioGRID) [PMID 24457600].
RNF2 interacts with DDX31 (BioGRID) [PMID 24457600]; DDX39B (BioGRID) [PMID 24457600]; DDX3X (BioGRID) [PMID 24457600]; DDX5 (BioGRID) [PMID 24457600, 28111200]; DDX50 (BioGRID) [PMID 24457600]; DDX51 (BioGRID) [PMID 24457600]; DDX52 (BioGRID) [PMID 24457600]; DDX56 (BioGRID) [PMID 24457600]; DHX30 (BioGRID) [PMID 24457600]; DHX33 (BioGRID) [PMID 24457600]; DHX9 (BioGRID) [PMID 24457600]; DISC1 (IntAct) [PMID 31413325]; DKC1 (BioGRID) [PMID 24457600]; DMAP1 (BioGRID) [PMID 24457600]; DNAJA2 (BioGRID) [PMID 24457600]; DNAJC2 (DIP/BioGRID) [PMID 21179169]; DNAJC21 (BioGRID) [PMID 24457600]; DPF2 (BioGRID) [PMID 24457600]; DYNC1H1 (BioGRID) [PMID 24457600]; DYNC1I2 (BioGRID) [PMID 24457600, 35271311]; DYSF (IntAct/BioGRID) [PMID 23414517]; E2F6 (IntAct/DIP/BioGRID) [PMID 17468742, 22325352, 24981860, 26186194, 27705803, 33961781 and 1 more]; EEA1 (BioGRID) [PMID 24457600]; EED (IntAct/BioGRID) [PMID 23238014, 24457600]; EEF1D (BioGRID) [PMID 24457600].
RNF2 interacts with EEF2 (BioGRID) [PMID 24457600]; EFR3A (BioGRID) [PMID 24457600]; EFTUD2 (BioGRID) [PMID 24457600]; EHMT2 (DIP/BioGRID) [PMID 17468742, 24457600, 27339988, 35933409]; EIF2S1 (BioGRID) [PMID 24457600]; EIF2S2 (BioGRID) [PMID 24457600]; EIF2S3 (BioGRID) [PMID 24457600]; EIF3A (BioGRID) [PMID 24457600]; EIF3B (BioGRID) [PMID 24457600]; EIF3D (BioGRID) [PMID 24457600]; EIF3F (BioGRID) [PMID 24457600]; EIF3I (BioGRID) [PMID 24457600]; EIF3L (BioGRID) [PMID 24457600]; EIF4A3 (BioGRID) [PMID 24457600]; EIF6 (BioGRID) [PMID 24457600]; ELAVL1 (DIP/BioGRID) [PMID 24457600, 27339988]; EMD (BioGRID) [PMID 24457600]; EP300 (DIP) [PMID 25519132]; EPHX1 (BioGRID) [PMID 24457600]; EPRS1 (BioGRID) [PMID 24457600]; ERG (BioGRID) [PMID 27626314]; ERH (BioGRID) [PMID 24457600]; ESF1 (BioGRID) [PMID 24457600]; ESR1 (IntAct/BioGRID) [PMID 31527615]; ESRP1 (BioGRID) [PMID 24457600].
RNF2 interacts with EWSR1 (BioGRID) [PMID 24457600]; EZH2 (IntAct) [PMID 23238014]; FAF2 (BioGRID) [PMID 24457600]; FAM120A (BioGRID) [PMID 24457600]; FBL (BioGRID) [PMID 24457600]; FBRS (IntAct/DIP/BioGRID) [PMID 22325352, 24457600, 24981860, 25519132, 26496610, 27705803]; FBRSL1 (IntAct/BioGRID) [PMID 22325352, 24457600, 27705803]; FBXW7 (BioGRID) [PMID 33658012]; FEV (IntAct/BioGRID) [PMID 35140242]; FIP1L1 (BioGRID) [PMID 24457600]; FKBP11 (BioGRID) [PMID 24457600]; FLNB (BioGRID) [PMID 24457600]; FOXI1 (IntAct/BioGRID) [PMID 35140242]; FOXJ2 (IntAct/BioGRID) [PMID 25609649]; FTSJ3 (BioGRID) [PMID 24457600]; FUBP3 (BioGRID) [PMID 24457600]; FXR2 (BioGRID) [PMID 24457600]; FYTTD1 (BioGRID) [PMID 24457600]; G3BP1 (BioGRID) [PMID 24457600]; G3BP2 (BioGRID) [PMID 24457600]; GAR1 (BioGRID) [PMID 24457600]; GATA2 (IntAct/BioGRID) [PMID 35140242]; GATA3 (IntAct/BioGRID) [PMID 35140242]; GATA4 (BioGRID) [PMID 35390228]; GATAD2B (BioGRID) [PMID 24457600].
RNF2 interacts with GCN1 (BioGRID) [PMID 24457600]; GLE1 (BioGRID) [PMID 24457600]; GLG1 (BioGRID) [PMID 24457600]; GLUD2 (BioGRID) [PMID 24457600]; GLYR1 (BioGRID) [PMID 24457600]; GMNN (BioGRID) [PMID 18650381]; GNAI2 (BioGRID) [PMID 24457600]; GNL3 (BioGRID) [PMID 24457600]; GPATCH4 (BioGRID) [PMID 24457600]; GRHL1 (IntAct) [PMID 35013237]; GTF2I (BioGRID) [PMID 24457600]; GTF3C1 (BioGRID) [PMID 24457600]; GTF3C4 (BioGRID) [PMID 24457600]; GTPBP4 (BioGRID) [PMID 24457600]; H1-0 (BioGRID) [PMID 24457600]; H1-10 (BioGRID) [PMID 24457600]; H1-2 (BioGRID) [PMID 24457600]; H1-3 (BioGRID) [PMID 24457600]; H1-4 (BioGRID) [PMID 24457600]; H2AC11 (IntAct/DIP) [PMID 21179169]; H2AC13 (IntAct/DIP) [PMID 21179169]; H2AC15 (IntAct/DIP) [PMID 21179169]; H2AC16 (IntAct/DIP) [PMID 21179169]; H2AC17 (IntAct/DIP) [PMID 21179169]; H2AC18 (BioGRID) [PMID 21179169, 21772249, 24457600].
RNF2 interacts with H2AC19 (BioGRID) [PMID 21179169, 21772249, 24457600]; H2AC20 (BioGRID/HPRD) [PMID 15386022, 16710298, 16714294, 16943429, 20351251, 21772249 and 3 more]; H2AC21 (BioGRID) [PMID 24457600]; H2AC25 (BioGRID) [PMID 24457600]; H2AC4 (BioGRID) [PMID 18460542, 25355358, 27832544, 31093962, 33589814, 34321665]; H2AC8 (BioGRID) [PMID 18460542, 25355358, 27832544, 31093962, 33589814, 34321665]; H2AX (BioGRID) [PMID 21676867, 26936624]; H2AZ1 (BioGRID) [PMID 28242625, 35271311]; H2BC10 (IntAct/DIP/BioGRID) [PMID 21179169, 34079125]; H2BC21 (BioGRID) [PMID 35271311]; H2BC26 (BioGRID) [PMID 24457600]; H2BC3 (BioGRID) [PMID 33589814]; H2BC4 (IntAct/DIP/BioGRID) [PMID 21179169, 34079125]; H2BC6 (IntAct/DIP/BioGRID) [PMID 21179169, 34079125]; H2BC7 (IntAct/DIP/BioGRID) [PMID 21179169, 34079125]; H2BC8 (IntAct/DIP/BioGRID) [PMID 21179169, 34079125]; H3-3A (BioGRID) [PMID 24457600, 36089195]; H3-3B (BioGRID) [PMID 24457600, 36089195]; H3-4 (BioGRID) [PMID 20850016, 21596310]; H3C1 (IntAct/BioGRID) [PMID 29568061, 36089195]; H3C10 (IntAct/BioGRID) [PMID 29568061, 36089195]; H3C11 (IntAct/BioGRID) [PMID 29568061, 36089195]; H3C12 (IntAct/BioGRID) [PMID 29568061, 36089195]; H3C2 (IntAct/BioGRID) [PMID 29568061, 36089195]; H3C3 (IntAct/BioGRID) [PMID 29568061, 36089195].
RNF2 interacts with H3C4 (IntAct/BioGRID) [PMID 29568061, 36089195]; H3C6 (IntAct/BioGRID) [PMID 29568061, 36089195]; H3C7 (IntAct/BioGRID) [PMID 29568061, 36089195]; H3C8 (IntAct/BioGRID) [PMID 29568061, 36089195]; H4C1 (BioGRID) [PMID 21596310, 24457600, 30804502]; H4C11 (BioGRID) [PMID 21596310, 24457600, 30804502]; H4C12 (BioGRID) [PMID 21596310, 24457600, 30804502]; H4C13 (BioGRID) [PMID 21596310, 24457600, 30804502]; H4C14 (BioGRID) [PMID 21596310, 24457600, 30804502]; H4C15 (BioGRID) [PMID 21596310, 24457600, 30804502]; H4C16 (BioGRID) [PMID 21596310, 24457600, 30804502]; H4C2 (BioGRID) [PMID 21596310, 24457600, 30804502]; H4C3 (BioGRID) [PMID 21596310, 24457600, 30804502]; H4C4 (BioGRID) [PMID 21596310, 24457600, 30804502]; H4C5 (BioGRID) [PMID 21596310, 24457600, 30804502]; H4C6 (BioGRID) [PMID 21596310, 24457600, 30804502]; H4C8 (BioGRID) [PMID 21596310, 24457600, 30804502]; H4C9 (BioGRID) [PMID 21596310, 24457600, 30804502]; HDAC1 (DIP/BioGRID) [PMID 17468742, 21179169, 22325352, 24457600, 35933409]; HDAC2 (DIP/BioGRID) [PMID 17468742, 24457600]; HEATR1 (BioGRID) [PMID 24457600]; HECW2 (BioGRID) [PMID 24163370]; HELZ (IntAct/BioGRID) [PMID 27173435]; HMGA1 (BioGRID) [PMID 35271311]; HNRNPA0 (BioGRID) [PMID 24457600].
RNF2 interacts with HNRNPA1 (BioGRID) [PMID 24457600]; HNRNPA3 (BioGRID) [PMID 24457600]; HNRNPAB (BioGRID) [PMID 24457600]; HNRNPC (BioGRID) [PMID 24457600]; HNRNPDL (BioGRID) [PMID 24457600]; HNRNPH3 (BioGRID) [PMID 24457600]; HNRNPK (BioGRID) [PMID 29220657]; HNRNPL (BioGRID) [PMID 24457600]; HNRNPR (BioGRID) [PMID 24457600]; HNRNPU (BioGRID) [PMID 24457600]; HNRNPUL1 (BioGRID) [PMID 24457600]; HNRNPUL2 (BioGRID) [PMID 24457600]; HOXB13 (BioGRID) [PMID 24457600]; HP1BP3 (BioGRID) [PMID 24457600]; HSD17B12 (BioGRID) [PMID 24457600]; HSD17B14 (BioGRID) [PMID 33961781]; HSPA1A (DIP/BioGRID/HPRD) [PMID 12167701, 20543829, 24457600]; HSPA1B (DIP/BioGRID/HPRD) [PMID 12167701, 20543829, 24457600]; HSPA5 (DIP) [PMID 20543829]; HSPA7 (BioGRID) [PMID 24457600]; HYOU1 (BioGRID) [PMID 24457600]; IGF2BP1 (DIP) [PMID 20543829]; IGLL5 (BioGRID) [PMID 24457600]; IK (BioGRID) [PMID 24457600]; ILF3 (BioGRID) [PMID 24457600].
RNF2 interacts with IMP3 (BioGRID) [PMID 24457600]; IPO4 (BioGRID) [PMID 24457600]; IPO7 (BioGRID) [PMID 24457600]; IQGAP1 (BioGRID) [PMID 24457600]; IQSEC1 (BioGRID) [PMID 24457600]; ITM2A (BioGRID) [PMID 24457600]; JCAD (BioGRID) [PMID 24457600]; KAT7 (BioGRID) [PMID 24457600]; KAT8 (BIND/IntAct/BioGRID/HPRD) [PMID 15960975]; KCTD10 (BioGRID) [PMID 24457600]; KDM1A (BioGRID) [PMID 24457600]; KDM2B (IntAct/BioGRID) [PMID 22325352, 23395003, 24457600, 24981860, 25533466, 26496610 and 2 more]; KDM5C (IntAct/DIP/BioGRID) [PMID 17468742]; KDM6A (BioGRID) [PMID 26450788]; KHDRBS1 (BioGRID) [PMID 24457600]; KHSRP (BioGRID) [PMID 24457600]; KIF20A (BioGRID) [PMID 24457600]; KLF12 (IntAct/BioGRID) [PMID 35140242]; KLF3 (IntAct/BioGRID) [PMID 35140242]; KLK2 (BioGRID) [PMID 24457600]; KMT2A (BIND/IntAct/BioGRID/HPRD) [PMID 15960975, 22094252]; KRR1 (BioGRID) [PMID 24457600]; L3MBTL1 (DIP) [PMID 17468742]; L3MBTL2 (IntAct/BioGRID) [PMID 21596310, 22325352, 24457600, 24981860, 27705803, 28514442 and 2 more]; LAD1 (BioGRID) [PMID 24457600].
RNF2 interacts with LAP3 (BioGRID) [PMID 24457600]; LARP1 (BioGRID) [PMID 24457600]; LARP7 (BioGRID) [PMID 24457600, 29845934]; LAS1L (BioGRID) [PMID 24457600]; LCLAT1 (BioGRID) [PMID 24457600]; LDHA (BioGRID) [PMID 24457600]; LDHB (BioGRID) [PMID 24457600]; LIMA1 (BioGRID) [PMID 24457600]; LIN28A (IntAct) [PMID 34816099]; LMNB2 (BioGRID) [PMID 24457600]; LMO7 (BioGRID) [PMID 24457600]; LPP (BioGRID) [PMID 24457600]; LRCH1 (BioGRID) [PMID 24457600]; LRPPRC (BioGRID) [PMID 24457600]; LRRFIP1 (BioGRID) [PMID 24457600]; LUC7L2 (BioGRID) [PMID 24457600]; LUC7L3 (BioGRID) [PMID 24457600]; LYAR (BioGRID) [PMID 24457600]; MACROH2A1 (BioGRID) [PMID 24457600]; MAD2L1 (BioGRID) [PMID 24457600]; MAGED2 (DIP/BioGRID) [PMID 24457600, 27281218]; MAGOH (BioGRID) [PMID 24457600]; MAGT1 (BioGRID) [PMID 24457600]; MAPKAPK3 (BioGRID) [PMID 15563468]; MARF1 (IntAct/BioGRID) [PMID 27173435].
RNF2 interacts with MARS1 (BioGRID) [PMID 24457600]; MAX (IntAct/DIP/BioGRID) [PMID 17468742, 24981860, 25609649, 27281218, 27705803, 29028833 and 1 more]; MBD1 (BioGRID) [PMID 17428788]; MCCC1 (BioGRID) [PMID 24457600]; MCM5 (BioGRID) [PMID 24457600]; MCM7 (BioGRID) [PMID 24457600]; MDM2 (BioGRID) [PMID 23318437]; MDM4 (BioGRID) [PMID 32427989]; MFAP1 (BioGRID) [PMID 24457600]; MGA (IntAct/DIP/BioGRID) [PMID 17468742, 22325352, 24457600, 24981860, 26496610, 27705803 and 1 more]; MIER2 (BioGRID) [PMID 26186194]; MKI67 (IntAct/BioGRID) [PMID 26949251]; MLLT1 (BioGRID) [PMID 25921070]; MLLT3 (IntAct/BioGRID) [PMID 20854876, 22094252]; MMS19 (BioGRID) [PMID 24457600]; MOV10 (IntAct/DIP/BioGRID) [PMID 20543829, 24457600]; MPHOSPH10 (BioGRID) [PMID 24457600]; MRPL11 (BioGRID) [PMID 24457600]; MRPL48 (BioGRID) [PMID 24457600]; MRPS17 (BioGRID) [PMID 24457600]; MRPS21 (BioGRID) [PMID 24457600]; MRPS22 (BioGRID) [PMID 24457600]; MRPS26 (BioGRID) [PMID 24457600]; MRPS7 (BioGRID) [PMID 24457600]; MRTO4 (BioGRID) [PMID 24457600].
RNF2 interacts with MSI2 (BioGRID) [PMID 24457600]; MTA1 (BioGRID) [PMID 24457600]; MTA2 (BioGRID) [PMID 24457600]; MTCH2 (BioGRID) [PMID 24457600]; MTDH (BioGRID) [PMID 24457600]; MTHFD1 (BioGRID) [PMID 24457600]; MTNR1A (IntAct/BioGRID) [PMID 26514267]; MXD1 (BioGRID) [PMID 29028833]; MYBBP1A (BioGRID) [PMID 24457600]; MYC (BioGRID) [PMID 30415952, 35013218, 36424410]; MYCN (BioGRID) [PMID 31856871, 35013218]; MYEF2 (BioGRID) [PMID 24457600]; MYL6B (BioGRID) [PMID 24457600]; NANOG (BioGRID) [PMID 26687479]; NAPA (BioGRID) [PMID 24457600]; NAT10 (BioGRID) [PMID 24457600]; NCAPH (BioGRID) [PMID 24457600]; NCBP1 (BioGRID) [PMID 24457600]; NCBP3 (BioGRID) [PMID 24457600]; NCL (BioGRID) [PMID 24457600]; NCOR1 (DIP) [PMID 17468742]; NDUFA10 (BioGRID) [PMID 24457600]; NDUFA4 (BioGRID) [PMID 24457600]; NDUFA9 (BioGRID) [PMID 24457600]; NDUFS1 (BioGRID) [PMID 24457600].
RNF2 interacts with NFXL1 (BioGRID) [PMID 24457600]; NGDN (BioGRID) [PMID 24457600]; NHP2 (BioGRID) [PMID 24457600]; NIFK (BioGRID) [PMID 24457600]; NKX3-1 (IntAct/DIP) [PMID 27339988]; NME3 (BioGRID) [PMID 24457600]; NOB1 (BioGRID) [PMID 24457600]; NOC2L (BioGRID) [PMID 24457600]; NOC3L (BioGRID) [PMID 24457600]; NOL11 (BioGRID) [PMID 24457600]; NOL6 (BioGRID) [PMID 24457600]; NOL7 (BioGRID) [PMID 24457600]; NOL9 (BioGRID) [PMID 24457600]; NOLC1 (BioGRID) [PMID 24457600]; NOM1 (BioGRID) [PMID 24457600]; NOP14 (BioGRID) [PMID 24457600]; NOP2 (BioGRID) [PMID 24457600]; NOP58 (BioGRID) [PMID 24457600]; NOTCH1 (IntAct/BioGRID) [PMID 23022380]; NR3C1 (DIP/BioGRID) [PMID 27339988, 31182584]; NSA2 (BioGRID) [PMID 24457600]; NSF (BioGRID) [PMID 24457600]; NUBPL (BioGRID) [PMID 24457600]; NUDT16L1 (BioGRID) [PMID 24457600]; NUDT21 (BioGRID) [PMID 24457600].
RNF2 interacts with NUMA1 (BioGRID) [PMID 24457600]; NUP133 (BioGRID) [PMID 24457600]; NUP205 (BioGRID) [PMID 24457600]; NUP43 (BioGRID) [PMID 37689310]; NUP88 (BioGRID) [PMID 24457600]; NUP93 (BioGRID) [PMID 24457600]; NUPR1 (BioGRID) [PMID 28720707]; OCIAD2 (BioGRID) [PMID 24457600]; OGFR (BioGRID) [PMID 24457600]; OTUB1 (BioGRID) [PMID 24457600]; OTUD6A (BioGRID) [PMID 23105109]; P4HB (BioGRID) [PMID 24457600]; PABPC4 (BioGRID) [PMID 24457600]; PAN2 (IntAct/BioGRID) [PMID 27173435]; PARP1 (BioGRID) [PMID 34079125, 35271311]; PARP12 (BioGRID) [PMID 24457600]; PAX6 (IntAct/BioGRID) [PMID 35140242]; PAX7 (IntAct/BioGRID) [PMID 35140242]; PBXIP1 (BioGRID) [PMID 24457600]; PCBP2-OT1 (BioGRID) [PMID 27154519]; PCGF1 (IntAct/BioGRID) [PMID 16943429, 18460542, 22325352, 22493164, 24457600, 24981860 and 8 more]; PCGF2 (IntAct/DIP/BioGRID) [PMID 17936708, 19636380, 20543829, 20601937, 22325352, 22493164 and 10 more]; PCGF3 (IntAct/DIP/BioGRID) [PMID 22325352, 22493164, 24457600, 24981860, 25519132, 26151332 and 2 more]; PCGF5 (IntAct/DIP/BioGRID) [PMID 22325352, 22493164, 24457600, 24981860, 25519132, 26151332 and 4 more]; PCGF6 (IntAct/DIP/BioGRID/HPRD) [PMID 12167161, 12183370, 20543829, 21596310, 22325352, 22493164 and 8 more].